Organism: Homo sapiens
Source: Enrichr library Rummagene transcription factors
Set type: gene sets mined from supplementary tables of open-access papers
Resource: https://rummagene.com/

Genes (17):
- CCL21 (C-C motif chemokine ligand 21)
- FIP1L1 (factor interacting with PAPOLA and CPSF1)
- SREBF2 (sterol regulatory element binding transcription factor 2)
- COBL (cordon-bleu WH2 repeat protein)
- MGRN1 (mahogunin ring finger 1)
- STAU2 (staufen double-stranded RNA binding protein 2)
- SGCZ (sarcoglycan zeta)
- GATA6 (GATA binding protein 6)
- TMEM71 (transmembrane protein 71)
- RAPGEF1 (Rap guanine nucleotide exchange factor 1)
- TSPAN8 (tetraspanin 8)
- CCR6 (C-C motif chemokine receptor 6)
- GLIS3 (GLIS family zinc finger 3)
- LRIG1 (leucine rich repeats and immunoglobulin like domains 1)
- PCDH9 (protocadherin 9)
- RBM19 (RNA binding motif protein 19)
- CPNE4 (copine 4)

Gene set: PMC4320806-NIHMS629503-supplement-1.pdf-28-PRDM6 PRDM6
Study: PMC4320806
